protein localization to centriolar satellite
Canis lupus familiaris, Gene Ontology annotations

A process in which a protein is transported to, or maintained in, a location within a centriolar satellite.

Identifier: GO:0120329
Synonyms: protein localisation to centriolar satellite
Parent terms: is a protein localization to centrosome
Aspect: biological process
Evidence codes: IEA electronic annotation

Genes annotated directly (1):
- LRRC45 (leucine rich repeat containing 45): involved in, IEA
